Gene set: Renal carcinoma familial
Species: Homo sapiens
Database: Enrichr library Rare Diseases GeneRIF ARCHS4 Predictions
Set type: genes associated with a disease
Resource: https://www.ncbi.nlm.nih.gov/gene/about-generif

Genes (200):
SLC38A10, TMBIM1, AKT1, SH3BP5L, BAG6, CERS2, BCAR1, TGOLN2, TPM4, GAK, NOP9, GNB2, FLNA, TJP2, ABCC1, CTDSP1, ADAM15, SLC4A2, LAMB2, NDST1, MYOF, SDF4, PICALM, SLC9A1, ABL1,
FBRS, SERINC2, RAB35, NFE2L1, ISY1-RAB43, UPF1, AKT1S1, ANO6, LASP1, RAB1B, PHRF1, RUSF1, NAGLU, ZSWIM8, HDLBP, TRIP10, SCAF1, LRP10, PTPN23, GPR107, OGFR, ERGIC1, RAB11FIP5, P4HB, TMEM63B,
ANXA11, CAPN1, RRBP1, NCOR2, MVP, ERF, ITGB5, MAPKAPK2, FOSL2, MAFK, BCL3, SEC61A1, B4GALT5, CENPB, VPS37C, TMEM214, SQSTM1, CHMP4B, TIMP2, SURF4, LRP5, IL13RA1, UBE2Z, APLP2, TRIM25,
LRRC59, CHPF2, KIAA2013, RXRA, SUPT6H, CRTAP, GIPC1, PTPA, BLTP2, NOMO1, CTNND1, ACTN4, TICAM1, PIEZO1, TRAF7, LMNA, LAMP1, GAA, KDM5C, TFE3, PNPLA6, CDC42BPB, SEC16A, ANAPC2, EPAS1,
TAOK2, NECTIN2, CAPNS1, U2AF2, APH1A, TMEM259, MMP14, CLPTM1, RAD23B, PXN, CYFIP1, INF2, GBF1, SLC12A4, YKT6, FLII, ARFGAP1, ACTN1, ANKRD52, PPARD, TM9SF4, NIBAN2, LRP1, TPD52L2, MINK1,
AGPAT3, FURIN, WDR1, CANT1, CIC, SZRD1, SKI, INPPL1, SNX33, IGF2R, CAPN2, FAM120A, SHC1, TLN1, GANAB, MYH9, EIF4G1, CTNNA1, CD81, PLCB3, PLXNB2, ECE1, SPSB1, INTS1, MYO1C,
HNRNPUL1, MOGS, DVL3, RHOC, RRAS, TBC1D9B, ZNF865, MGAT4B, ZDHHC7, ATXN7L3, TMEM127, KHNYN, PPP1R12C, PRKCSH, GRINA, SBNO2, RAB5C, CD151, GRN, TNS3, NUCB1, CNOT12, NACC1, ZC3H7B, TNIP1,
TBC1D2B, SMG5, CDC42EP1, PLEKHM2, SNX9, TPCN1, MGAT1, ABCD1, MYO9B, PCNX3, KIF1C, SLC39A7, PXDC1, DLST, SDC4, DNM2, ARHGEF11, PACSIN2, TMEM184B, PRRC2A, BCL9L, SEPTIN9, TNFRSF1A, RPS6KA4, ZDHHC5
